HLTF
Homo sapiens, Harmonizome dataset Pathway Commons Protein-Protein Interactions

helicase-like transcription factor. This gene encodes a member of the SWI/SNF family. Members of this family have helicase and ATPase activities and are thought to regulate transcription of certain genes by altering the chromatin structure around those genes. The encoded protein contains a RING finger DNA binding motif. Two transcript variants encoding the same protein have been found for this gene. However, use of an alternative translation start site produces an isoform that is truncated at the N-terminus compared to the full-length protein. [provided by RefSeq, Jul 2008] (NCBI Entrez Gene Database, 6596)

Link: http://www.ncbi.nlm.nih.gov/gene/6596
Set type: interacting protein
Association: protein-protein associations from low-throughput or high-throughput protein-protein interaction data
Measurement: association by data aggregation

Genes (909):
USP39, CCDC9, EIF2S1, NARF, CPSF7, DOCK8, RALY, HSPD1, RBBP4, SRRM2, CHD4, EIF3I, SCRIB, CIAO1, GTF2I, SF3A2, PSMD3, NR2F2, PPM1G, SNW1, GPS2, CCT7, TUBG1, PARP1, CSNK1E,
DNAJC13, IQCB1, ARFIP1, CAMSAP3, MLH1, GPAM, AFG2B, INTS12, U2AF1, CDK12, TRIP12, KIF11, HNRNPAB, RNF17, XRN2, USP48, RBBP5, EEFSEC, TARDBP, SPTAN1, AIMP2, KRT14, HNRNPUL1, DYNC1LI2, MTREX,
GULP1, RPLP0, TUFM, UNC45A, MYO1C, DDX46, BANF1, HSPB1, RPA2, LRRC1, CDK3, RB1CC1, GPD2, CHD7, RPS6KB2, BID, ZNF148, SRP54, MAP2K2, CPT1A, CHERP, PTBP3, CDC16, MORF4L2, AHNAK,
SMARCC2, TUBB, PLRG1, COPS3, ANXA7, BABAM2, IPO5, VIM, EXOSC10, INTS5, MAP2K7, WDR33, SMC3, MARK2, AP1B1, UMPS, ARHGEF2, LRPPRC, WDR18, GTF3C3, AXIN1, FYTTD1, SLC25A6, POLD1, GCN1,
RFX5, SMARCB1, RAD50, CDC20, PCNA, CHD1L, FUS, CDK1, TLN1, HUWE1, TWF1, H1-4, BRD8, TANC2, SEC61A1, CNOT10, NIPBL, DHX8, SRSF7, SRSF6, STK24, MRE11, GTPBP4, PRPF8, ETF1,
SMARCA5, SUPT6H, AURKB, RPS13, DDX39A, ORC2, ATRX, ABCF1, DYNC1LI1, COPS6, ANXA11, NFIC, CSE1L, XPC, CDK17, PSMC3, TCERG1, ORC3, RBM14, ATM, ELP1, MAGOH, APBB1IP, LRRC40, CKAP5,
RPL23A, HSPA12A, THRAP3, KLHL40, POLG, RAVER1, DYNLL2, HSPA9, PGAP1, MAP2K3, CDC5L, DDX21, ACTR1A, SRRM1, RPS27L, AURKA, GTF3C1, OGT, GEMIN6, FLII, RAE1, TNPO1, GEMIN4, SQSTM1, DDX6,
CCT4, EIF4A3, PPP2R1B, SENP3, TUBB3, WRN, IQGAP3, COPB2, RANGAP1, RBSN, SUGP2, RAD18, PDLIM7, UBE2V2, DNMT1, TMOD3, BBS9, PUM1, PUF60, CSNK1A1, SUPV3L1, CLP1, RCOR1, EHD4, IMPA1,
NACC1, CSNK1D, SFMBT1, NUP155, SRP72, INTS13, KHDRBS1, SRSF4, ERI2, COPG2, DDB1, UBE2Q1, RPL22, CCT3, HDAC1, DDX1, EXOSC6, YEATS4, MCM6, PRKDC, HNRNPM, VPS33A, THOC1, RRP36, STAT3,
CPSF1, RFC4, DCTN1, WBP4, NUF2, RPL7A, NPM1, PCF11, HAUS7, RFC5, ALB, XRCC5, TUBB1, SMC1A, SFI1, WIZ, TPX2, CPSF3, NDUFS1, RAD21, SNX2, NR2F6, BCAS2, EIF3B, CELF1,
GSPT1, RPS25, EPB41L3, YLPM1, SRSF5, DOCK1, NAT10, SNUPN, XRCC6, PCBP2, PSMD1, SACK1H, GATAD2A, NUP107, MED4, KPNA2, HNRNPA3, PABPN1, PSMC5, CCNB1, EXOC1, MACF1, NOLC1, NUP37, ELAVL1,
MTA2, RBBP7, OLA1, ANAPC2, NBN, IPO9, DNM1L, TRAP1, CAPG, RBM15, SHC1, NOTCH1, ECT2, FRG1, INTS1, CARD10, ZNF300, EHD1, POGZ, RTCB, ADGRF5, EEF1A1, SMARCA2, USP10, KTI12,
CSK, CROCC, GTPBP2, PLEC, RNF2, CDK9, POLR2A, DSP, AHCTF1, PRCC, HMMR, PSMC1, DDX5, SLC25A3, SHPRH, BRCC3, SEC23A, NDC80, DDX42, AGPAT5, IQGAP1, RNF130, EPPK1, CDC42EP1, SPTBN1,
TCF7L2, EIF3L, PARVB, HTATSF1, SNRNP48, SEC24C, SP1, UBE2S, SNRNP200, MYO15B, ENOX2, KAT2A, SCYL2, SMC4, NUDT21, SART1, LIMS1, RPL3, RPL12, SF3B1, MED12L, EIF2B4, CTTN, ZC3HC1, EDC4,
CDC27, SCD, PSMD12, SMARCD1, NF1, ABCF3, ATP1A1, WDR5, USP7, HNRNPA2B1, MAP7, NCAPH, GTF3C5, HNRNPD, PKP3, MSH2, ABRAXAS2, EIF4G2, BRF2, SUN2, HNRNPC, PRP4K, RACGAP1, HSPA8, EHMT1,
G3BP2, NOL8, MAGEE2, EPS8L2, DOCK7, COPS5, TAF15, PPM1D, RPL8, SMPD4, RFC2, FEN1, SIN3A, ELF2, ACIN1, ILK, DTYMK, SNRPB2, POLR3E, ACTB, RNF32-DT, NSF, SACS, CSTF3, LENG9,
EIF4B, MAGED2, PRPF19, TCF20, GTF3C4, EIF2S2, L3MBTL3, RUVBL2, COPB1, SYMPK, RPS19, AFG3L2, SPRTN, PDCD6IP, IK, POLR3D, RPA3, EXOC7, DDX41, WRNIP1, EWSR1, NUMA1, EIF4A2, NUP98, XPO5,
STAG2, NUDC, TNXB, APC, SMARCA1, CHEK1, PSMC6, PSMD13, CPSF2, NCAPG, PPP1CA, ANXA2, SF3B4, RPS14, SLC25A5, SNRPD1, MYH2, RBM4, USO1, TRUB1, CCDC77, GIPC1, MCM5, SCN3A, SEC23B,
ZMAT5, DHX33, SUGT1, IPO7, U2AF2, RFC1, DCAF4, SLC25A4, PIMREG, NCAPD2, BRD2, SACK1D, MCMBP, MAP2K4, ADNP, ARHGEF1, UBE2Z, VIPAS39, TTK, RIOK1, KDM1A, ARGLU1, ILF2, NONO, HNRNPH1,
HSP90AA1, DRG1, SFPQ, TIAL1, NR2C2, TPR, CNOT1, LAGE3, YTHDC2, CTNNB1, PRPF3, RIF1, ADGRV1, DNM2, ETV6, ARF5, RPL31, SF3B3, SETX, CELF2, FANCD2, PARP4, EIF2D, MBD3, SNRPD3,
TRMT1L, NRG1, TUBGCP4, E2F3, CCT2, PELP1, CUL1, WAPL, NIBAN2, EIF2S3, RBMX, NOTCH3, DDX19A, ENAH, GOLGB1, BLM, BUB3, BRD7, EXOC4, PAK4, SNX12, ERCC1, HNRNPR, ATR, FERMT1,
HELLS, DMAP1, FHOD1, GRIA4, GAPDH, TRIM28, COPA, CDKN2AIP, STIP1, CDC73, RFC3, CLINT1, HDLBP, RXRB, YY1, RBM10, TSG101, BCLAF1, SCML2, KMT2D, SMARCE1, UPF1, CTNNA1, PDCD7, UBL4A,
NUP153, TFRC, HNRNPA1, NFKB2, SHOC2, SRP68, AKAP8, RPS3, MORF4L1, HERC1, USP14, SF3A3, SCAF8, SEPTIN9, PRKAG1, RPS18, CHD3, DDX23, RBM45, SF3A1, ARHGEF17, PICALM, LDLRAP1, BRIX1, UBE2N,
DDX47, DIAPH1, PCMTD2, FUBP1, PKN2, PURA, MDN1, SRP19, MYH9, INTS6, NUP205, MSH6, PSMC2, PSMD2, ANLN, RANBP2, CLASP1, ITPK1, PUM2, DTL, CNOT12, MYBBP1A, RING1, GSDME, KANSL1,
UBE2M, PAXIP1, HDAC2, STAB1, RPL4, SEC31B, RHOT2, ARID1A, SHROOM3, BABAM1, EXOC3, SUMO1, ACTL6A, EIF3H, ARFGEF2, PCBP1, U2SURP, XIRP1, ARAP1, RBM39, AFG2A, DHX15, POLR2E, BUB1B, ENKD1,
RHOT1, DHX9, CCT8, PHF5A, EXOC5, YWHAE, PSMD11, PARVA, SRSF2, GNB3, TAF12, SMARCC1, HBS1L, BZW1, DCTN2, DPF2, KIF2C, TAF9, LMO7, KNL1, DOCK5, NUCLEOLIN, UBA52, SLC27A4, MELK,
LRRFIP2, VPS33B, SEH1L, THAP1, MYO6, VASP, SNRNP40, SMN2, BZW2, SRSF3, POLE, ATP2A2, EBNA1BP2, DDX19B, STT3A, UCHL5, RUVBL1, PAK1, E2F1, PPIL4, CTNND1, PELO, LUC7L2, SULT1C2, STAG1,
RNPC3, UPF2, IMMT, OXSR1, SRSF1, MAP2, CPSF4, OTUD4, TENT4A, SMCHD1, CCT6A, AKAP1, KIF21A, BAZ1A, NOC2L, BRCA1, ZBTB7C, SNRNP70, HNRNPU, EIF3G, TUBA3E, PFKM, TRIM23, SNRPE, CHFR,
UBC, ZBED4, TUBA4A, PWP1, TCP1, FBXO38, HIRA, TNFAIP2, RPL36, METTL13, MAD1L1, FASN, HSP90AB1, PFKP, CCT5, YBX3, LRRC47, RBMS1, SUPT16H, MED16, MYO1B, FIP1L1, RPL24, ANAPC1, AQR,
ERAL1, SMARCAD1, PSTPIP2, TUBB4B, TAF5L, GNAS, PBRM1, VRK1, RPL19, GTF3C2, EFTUD2, ZNF207, KIF4A, TMTC2, EEF1G, TEX15, RFX1, LARS1, CRKL, NELFB, BACH1, GTPBP1, RPL13, CCDC6, VPS51,
MED12, RAB13, KIF27, CNOT3, CAND1, TBL1XR1, DHCR7, DYNC1H1, THOC2, PIK3R4, MVP, PHGDH, TRRAP, LMNA, PTBP1, NCOR2, AP3B1, FAF1, LBR, SEPTIN7, SRSF11, SP3, INTS8, TUBA1C, KPNB1,
YWHAH, TAOK1, HSPA1B, NPLOC4, USP19, UBN1, CPNE3, ARCN1, KIF3A, NUP93, USP24, PABPC1, GMPS, KIFBP, PNN, MLKL, TUBGCP3, PTBP2, DOCK2, NCOR1, HADHA, DIDO1, CAPZA1, TRIP13, CLASP2,
ROCK2, CDC14A, HSD17B4, GNA14, KRT9, PSMC4, ILF3, NSUN5, SNAPC4, LRWD1, TOX4, CHD8, RNF146, SNRPA, SF3B2, HNRNPF, TMPO, HIC2, S100A10, CAMSAP2, EIF4A1, MCM4, GATAD2B, ERCC6L, ARF4,
POLR1C, RPS6KA4, MTA3, ACTR2, INTS3, ZC3H11A, DDX39B, BTAF1, NELFCD, CEBPZ, TUBGCP2, BUB1, SREK1, HIP1R, KPNA1, ZNF326, MPP2, FAM110B, TRIM33, BRD4, TRIM21, SMC2, BCL7C, TLN2, SLC25A10,
DDX17, MATR3, HNRNPK, ANAPC7, VPS36, UBA5, EIF5B, PRPF6, CCNT1, KRT1, HSPA5, XPO6, DDX3X, PPP2R1A, CDC23, PCM1, UBE2B, RPAP1, RB1, ALPI, SUMO2, SND1, ZNF638, TMEM33, SPEN,
PCNT, SNRPA1, PMM1, PRPF40A, DEPDC7, PCLO, GSK3B, DNAJA1, PLK1, RBM7, COPG1, PHLDA3, SLC16A3, TECR, ACADS, PPIH, HSP90B1, ITGB1, HSPA6, HNRNPA0, ATAD3A, SLC2A1, RPA1, PPFIA1, CWC15,
API5, EXOC2, FANCI, LAS1L, EIF3E, SSUH2, DIAPH3, SYNCRIP, RBM17
